Organism: Homo sapiens
Source: Gene Ontology annotations
Aspect: biological process
Evidence codes: IC inferred by curator; IDA direct assay

Genes annotated directly (2):
- FOLH1 (folate hydrolase 1): involved in, IDA PMID:24863754
- SLC46A1 (solute carrier family 46 member 1): involved in, IC PMID:19762432

GO term: intestinal folate absorption
Uptake of folic into the blood by absorption from the small intestine.
Identifier: GO:0098829
Parent terms: is a intestinal absorption
